Organism: Sus scrofa
Source: Gene Ontology annotations
Aspect: biological process
Evidence codes: IEA electronic annotation; ISS sequence or structural similarity

Genes annotated directly (4):
- CLPB (ClpB family mitochondrial disaggregase): involved in, IEA
- PHB1 (prohibitin 1): involved in, IEA
- RIGI (RNA sensor RIG-I): involved in, IEA; ISS
- RNF135 (ring finger protein 135): involved in, IEA

GO term: RIG-I signaling pathway
The series of molecular signals initiated by the binding ssRNA or dsRNA from another organism to the cytoplasmic pattern recognition receptor (PRR) RIG-1 (also known as DDX58). RIG-I detects RNA synthesized during viral replication or shed by non-viral pathogens, and triggers a signaling pathway to protect the host against infection, for example by inducing the expression of cytokines.
Identifier: GO:0039529
Synonyms: DDX58 signaling pathway; retinoic acid inducible gene I signaling pathway; RIG-I signalling pathway; RIG-I-like receptor (RLR) signaling pathway; RIG-like helicase signaling pathway; RIG-like receptor signaling pathway
Parent terms: is a cytoplasmic pattern recognition receptor signaling pathway
